# ZFP30 (ZFP30 zinc finger protein)

Organism: Homo sapiens
Source: ChIP-Atlas target genes
Method: ChIP-seq peaks within 1 kb of the transcription start site, averaged over public experiments; at most 1,000 genes are listed

Genes ranked by mean peak score (268):
WDR74, DNAJB4, E2F2, SIRT4, C12orf57, P4HB, BMAL1, MRPS24, GATAD2B, NPAS4, SNX29, POLDIP3, ARID4A, MPND, H3C2, TNRC6B, STAT3, AKR1E2, XKR6, CPLX2, PGP, HEXIM1, TPK1, C11orf87, TTI2,
AP3M2, MTRNR2L2, PDE4A, PPP6R3, DOLPP1, CERS5, SPAG9, ATP9B, UBE3C, TMPPE, GLB1, ZFYVE26, ARG2, KPNB1, SNF8, TMBIM1, SUMO2, CALM2, PHACTR1, HTR5A, NOAZFP, DPY30, SLC35E2B, H2BC11, H2AC11,
ADGRB3, CLTC, TWSG1, UBALD2, OPLAH, H2BC5, SCRIB, CNOT1, CCDC80, PEX16, TRIL, PAK1, FGGY, VAMP7, RPP14, HTD2, SAV1, IQSEC3, CNDP2, PARP2, PTPRS, POLR2J3, TEAD1, MYL6, IFRD2,
MAPKAPK5, SLC19A1, USP17L5, USP17L30, USP17L29, USP17L28, USP17L27, USP17L26, USP17L25, USP17L24, SLC35F5, DDAH2, CSNK1G3, NUDT18, USP31, RAB37, POLE4, ANAPC10, ABCE1, TBL1X, CABIN1, ATP5MC1, UCKL1, STX12, H1-2,
LRRC37A3, PRC1, PPP5D1P, HAUS5, CALM3, RBM42, GK2, UNC5D, MPZL3, IMPACT, BTBD3, MYCL, BABAM1, RALGDS, IBA57, PCSK1, RPS29, SOX4, TRMO, STMP1, CYCS, PHF8, ZNG1E, ZNG1C, ZBTB14,
LAMP1, KLHL12, SLK, ZNF425, ZNF398, ZFYVE27, CIRBP, NDUFAB1, USP9X, PLEKHF2, CNTROB, PPIA, PI15, HERPUD2, CXXC1, ST3GAL2, ZNF460, SULT2B1, PITPNM3, ZNF484, RNF7, FAM228A, ZNF518A, RFX1, NF1,
WDR36, ZBTB4, RAD23A, POLR2A, KIF27, DRG2, XKR7, TCEA2, B3GALT4, UBE2E2, KLHL20, FLYWCH1, ABCA3, PKD1, H4C3, SYT11, SKA2, PRR11, ACSF3, SPATC1L, NR3C1, BRD2, SCAMP3, POLG2, ESYT2,
DHRS3, DNMT3A, DDX3X, CUTC, COX15, UBXN2A, PYROXD1, ZNF593, C1orf232, TCAF2, PPP1R18, H4C8, DMAP1, ZC3H4, EIF1, AOPEP, RNF130, GAGE2C, GAGE2B, GAGE2A, AP2A2, AGK, NUP42, FEM1A, ADARB1,
PIGBOS1, PIGB, TSPOAP1, SNX19, ARIH1, VPS37B, SETD5, RIMOC1, APTX, MRPL40, MPV17L2, HIRA, DDX10, CCZ1B, NBPF1, CAMTA1, CYREN, MRPL3, CPPED1, CLSTN1, POLR3D, CMSS1, BAX, WASHC2C, PDE1C,
RPL23, TFRC, CHD4, ZNF821, RYK, MBLAC1, INO80C, FAM163B, ZKSCAN7, FIGN, EIF4H, CCDC88A, EPC1, BARHL1, GSTA4, ATP5MF-PTCD1, ATP5MF, GTF2H2C_2, GTF2H2, TERF1, RAB7A, CFAP418, TMEM145, RNF216, OTUD7A,
MAPK1IP1L, TEDC1, C1orf174, MARCHF11, PTP4A3, NRBF2, TMEM168, FRA10AC1, H2AZ2, GDAP1, ALKBH3, CCNL1, H2AC17, PGGT1B, COIL, MGA, PIK3R3, DDX1
